Gene set: BSN
Species: Homo sapiens
Database: Harmonizome dataset Pathway Commons Protein-Protein Interactions
Description: bassoon presynaptic cytomatrix protein. Neurotransmitters are released from a specific site in the axon terminal called the active zone, which is composed of synaptic vesicles and a meshwork of cytoskeleton underlying the plasma membrane. The protein encoded by this gene is thought to be a scaffolding protein involved in organizing the presynaptic cytoskeleton. The gene is expressed primarily in neurons in the brain. A similar gene product in rodents is concentrated in the active zone of axon terminals and tightly associated with cytoskeletal structures, and is essential for regulating neurotransmitter release from a subset of synapses. [provided by RefSeq, Jul 2008] (NCBI Entrez Gene Database, 8927)
Link: http://www.ncbi.nlm.nih.gov/gene/8927
Set type: interacting protein
Association: protein-protein associations from low-throughput or high-throughput protein-protein interaction data
Measurement: association by data aggregation

Genes (175):
ACTB, ACTC1, AFDN, ALYREF, ANXA2, AP2A1, AP2A2, AP2B1, AP3B2, ARHGAP17, ARHGAP21, ARHGEF11, ARHGEF12, ARHGEF6, ARRB1, ARRB2, BCLAF1, BOLA2, CALM1, CAMK2D, CAPN1, CDK13, CDK3, CDK4, CDK7,
CENPF, CFL1, CHUK, CLTA, CLTB, CPNE1, CSN2, CSNK1A1L, CSNK2A1, CTNNA1, CUL5, DDX3X, DDX5, DGKE, DGKZ, DHX15, EEF1A1, EEF1A2, EIF2AK4, EIF4B, EPB41L3, ERC2, ERH, FLNA, GAPDH,
GSN, H1-1, H1-10, H1-2, H2AC21, H2AX, HDAC2, HNRNPA1, HNRNPD, HNRNPH1, HNRNPK, HNRNPM, HNRNPU, HSP90AB1, HSPA1B, HSPA1L, HSPA5, HSPA6, HSPA8, HTATSF1, IGF2BP1, KPNB1, LEO1, LRP11, MAP3K1,
MAP3K14, MAP3K7, MAPK1, MOB1A, MYH9, MYL6, MYO1C, MYOCD, NOLC1, NONO, NOP10, NOP56, NPM1, NSUN2, NUCLEOLIN, PABPC1, PAK5, PDE4D, PHKA2, PIK3C2A, PKM, POLR1A, POLR1C, POLR2E, PPIA,
PPM1A, PPM1B, PPP1R12A, PPP2R1A, PRMT5, PRP4K, RAB11FIP5, RAB3A, RANGAP1, RBM10, RIMS1, RPA1, RPL11, RPL12, RPL18, RPL19, RPL21, RPL22, RPL26, RPL30, RPL31, RPL35, RPL35A, RPL36, RPL4,
RPL7, RPL7A, RPLP0, RPLP1, RPLP2, RPS17, RPS19, RPS3, RPS3A, RPS4X, S100A9, SAG, SCYL2, SF3B1, SF3B2, SFPQ, SNRPD1, SNRPD2, SPIN1, SPIN3, SPTAN1, SRPK2, SRRM2, STAT1, STK38,
TAB1, TCOF1, THRAP3, TMOD3, TMPO, TRIM28, TUBA1C, TUBA3C, TUBA4A, TUBB2A, TUBB3, TUBB4B, UBB, UBC, UNC13A, VCP, VIM, VPS35, WDR77, WEE1, XRCC6, YBX1, YWHAB, YWHAG, ZRANB2
